# regulation of odontoblast differentiation

Organism: Gallus gallus
Source: Gene Ontology annotations
Aspect: biological process
Evidence codes: ISS sequence or structural similarity

Any process that modulates the frequency, rate or extent of odontoblast differentiation.

Genes annotated directly (1):
- NFE2L1 (nuclear factor, erythroid 2 like 1): involved in, ISS PMID:15308669

Further genes annotated to more specific terms (5):
- BMP2 (bone morphogenetic protein 2)
- BMP4 (bone morphogenetic protein 4)
- CTNNB1 (catenin beta 1)
- IPO7 (importin 7)
- MSX1 (msh homeobox 1)

Identifier: GO:1901329
Parent terms: is a regulation of epithelial cell differentiation
Regulates: regulates odontoblast differentiation
Child terms with annotated genes: negative regulation of odontoblast differentiation (1); positive regulation of odontoblast differentiation (4)
